Organism: Homo sapiens
Source: DISEASES (Jensen lab), knowledge channel; confidence from 1 to 5

Genes annotated directly (1):
- SMOC1 (SPARC related modular calcium binding 1): confidence 5, MedlinePlus

Term: microphthalmia with limb anomalies
A syndrome that is characterized by autosomal recessive inheritance of bilateral or unilateral clinical anophthalmia or microphthalmia and synostosis, syndactyly, oligodactyly and/or polydactyly that has material basis in homozygous mutation in the SMOC1 gene on chromosome 14q24.
Identifier: DOID:0060861
Synonyms: anophthalmia-syndactyly; anophthalmia-syndactyly syndrome; anophthalmia Waardenburg syndrome; Anophthalmos-syndactyly; anophthalmos with limb anomalies; MLA
Parent terms: is a autosomal recessive disease; is a Waardenburg syndrome
